microRNA set: GO0015385 sodium:hydrogen antiporter activity
Species: Mus musculus
Database: miEAA, miRWalk GO mature

microRNAs (8):
- mmu-let-7b-5p
- mmu-miR-124-3p
- mmu-miR-15a-5p
- mmu-miR-19b-3p
- mmu-miR-26a-5p
- mmu-miR-301b-3p
- mmu-miR-758-3p
- mmu-miR-9-5p
